Organism: Candida dubliniensis CD36
Source: Gene Ontology annotations
Aspect: biological process
Evidence codes: IEA electronic annotation

Genes annotated directly (1):
- CD36_70150 (N-terminal protein methyltransferase): acts upstream of or within, IEA

GO term: N-terminal protein amino acid methylation
The methylation of the N-terminal amino acid of a protein.
Identifier: GO:0006480
Parent terms: is a protein methylation; is a N-terminal protein amino acid modification
